Organism: Homo sapiens
Source: Rat Genome Database disease ontology annotations
Evidence codes: IAGP association of genotype and phenotype

Genes annotated directly (1):
- CFAP70 (cilia and flagella associated protein 70): IAGP from ClinVar; IAGP from OMIM

Disease: spermatogenic failure 41
A spermatogenic failure characterized by oligozoospermia and multiple morphologic abnormalities of the flagella that has material basis in homozygous or compound heterozygous mutation in the CFAP70 gene on chromosome 10q22.2.
Identifier: DOID:0111912
Synonyms: SPGF41
Parent terms: is a autosomal recessive disease; is a spermatogenic failure
